# spermine transport (GO:0000296)

Organism: Mus musculus
Source: miEAA, GO Annotations indirect mature

microRNAs (3):
mmu-miR-3076-5p mmu-miR-3109-3p mmu-miR-705
